# Leukemia_Lenz08_385genes

Organism: Homo sapiens
Source: GeneSigDB
Tissue: Leukemia
Study organism: Human
Platform: affy_U133Plus2
Source paper: PMID 19038878, SuppTable31

SuppTable3 Complete listing of expression signature genes

Genes (360):
ABCC3, ABI3BP, AC004945.2, AC025580.1, AC079923.1, ACTA2, ACTN1, ADAM12, ADAMDEC1, ADGRA2, ADGRF5, ADGRL4, ADH1B, ADIPOQ, ADRA2A, AEBP1, AFAP1, AKR1C2, AL391319.1, ALPK2, ANGPTL2, ANKRD13A, ANOS1, ANTXR1, ANTXR2,
APOC1, APOE, APP, AQP1, ARAP3, ARRDC4, ASAP2, ASB13, AZIN2, BACE1, BCL6, BGN, BICC1, BNC2, BPNT1, C1orf54, C1R, C1S, C3, CACNA2D1, CALD1, CAPG, CAV1, CAV2, CCDC80,
CCN1, CCN2, CCN4, CD109, CD84, CD93, CDH11, CEBPA, CERCAM, CGNL1, CHI3L1, CHIT1, CHN1, CLEC11A, CLU, CMTM7, CNRIP1, COL13A1, COL16A1, COL1A1, COL1A2, COL5A1, COL5A2, COL5A3, COL6A2,
COL6A3, COL8A2, COX7A1, CRIP2, CSF2RA, CSRP2, CSTA, CTHRC1, CTNND1, CTSK, CXCL12, CXCL14, CYP27A1, CYYR1, DAAM2, DCN, DENND2B, DLC1, DNAJC10, DNM1, DPYSL3, DSC2, DST, DZIP1, EDC4,
EDIL3, EDNRA, EFEMP2, EGFL7, EHD2, EHF, EML1, EMP2, EPB41L3, ERG, EVC, FABP4, FAM114A1, FAP, FAT1, FBN1, FERMT2, FGD6, FN1, FPR3, FRMD6, FSTL1, GABARAPL1, GABARAPL3, GAS2L1,
GEM, GFPT2, GHR, GJA1, GLIS2, GLT8D2, GNAL, GPNMB, GPR157, GPR176, GPX8, GRB10, GSN, GULP1, GXYLT2, HBEGF, HEG1, HEPH, HMCN1, HMGN1P26, HOXD8, HS3ST3A1, HSPB8, HSPG2, HTRA1,
IFNGR1, IGDCC4, IGFBP5, IL18, IL1R1, IL7R, INHBA, IRAG2, ISLR, ITGA6, ITGA9, ITGAV, ITGAX, ITGB5, ITIH5, ITPKB, KATNAL1, KDELR3, KDR, KITLG, KLHL5, LAMA4, LAMB1, LAMB2, LAMB3,
LAMP2, LAPTM4B, LARP6, LEPR, LGALS1, LMO2, LOXL1, LPAR1, LRMDA, LRP12, LRRC15, LTBP2, LUM, LYZ, MAFF, MARCKSL1, MCC, MEGF6, MFAP2, MFGE8, MFRP, MICAL2, MICALL2, MIMS2, MIR147B,
MITF, MME, MMP14, MMP2, MMP9, MMRN2, MRC2, MREG, MRPS5, MSRB3, MTUS1, MXRA5, MXRA8, MYBL1, MYLK, MYO1B, NAV2, NEK6, NHS, NR2F2, NRIP1, NXN, OBSL1, OLFML1, PAG1,
PALMD, PAPLN, PAPSS2, PARD3B, PARL, PARVA, PCDH18, PCOLCE, PCYT1B, PDGFC, PDLIM3, PDLIM4, PDPN, PECAM1, PKD2, PKDCC, PLA2G2A, PLAU, PLEKHF2, PLIN1, PLK2, PLOD2, PLPP1, PLPP3, PLXND1,
PMEPA1, PMP22, POSTN, PPIC, PPP4R2, PROCR, PRRG1, PRRX1, PRSS23, PTGDS, PTGFRN, PTK2, PTPN21, PTPRB, PTPRF, PTPRK, PTPRM, PTTG1IP, RAB32, RAPGEF5, RARRES1, RARRES2, RASL12, RBP4, RBP5,
RCN3, RELL1, RHOJ, ROBO1, ROBO4, RP11-383H13.1, RP3-412A9.11, RSPO3, RTN1, S1PR2, SAA1, SCARA3, SCARA5, SDC2, SDK1, SEL1L3, SEMA4C, SEMA5A, SERPINA9, SERPINF1, SERPINH1, SFXN3, SHANK3, SLC27A1, SLC29A3,
SNX7, SORBS1, SOWAHC, SPARC, SPARCL1, SPON1, SPRY1, SPSB1, SSBP2, STAP1, STING1, STK17A, SULF1, SULT1C2, SVIL, SWAP70, TAGLN, TBC1D14, TCIM, TDO2, TEAD1, TFEC, TGFB1I1, THBS1, THBS2,
THY1, TIMP2, TMEM119, TMEM123, TMEM204, TMEM47, TNFRSF12A, TPBG, TPM1, TSC22D1, TSPAN6, TTC9, TTYH2, TUSC1, UACA, UNC5B, VCAN, VEGFC, VEZT, VGLL3, VGLL4, VMA12, VNN1, VNN2, VWF,
WLS, WNT2, YAP1, ZBED10P, ZCCHC24, ZFPM2, ZNF503, ZNF521, ZNF585B, ZNF608
